# Hltf

Organism: Mus musculus
Source: miEAA, miRTarBase mature

microRNAs (11):
mmu-miR-129-1-3p, mmu-miR-129-2-3p, mmu-miR-1896, mmu-miR-1971, mmu-miR-1981-5p, mmu-miR-3110-5p, mmu-miR-344b-3p, mmu-miR-465a-5p, mmu-miR-465b-5p, mmu-miR-465c-5p, mmu-miR-5125
